Gene list: GOBP_FUSION_OF_VIRUS_MEMBRANE_WITH_HOST_ENDOSOME_MEMBRANE
Species: Mus musculus
Database: MSigDB 2026.2.Mm, GO biological process
Description: fusion of virus membrane with host endosome membrane
Exact source: GO:0039654

Members (5):
- BC051665 (cDNA sequence BC051665)
- Cts3 (cathepsin 3)
- Cts8 (cathepsin 8)
- Ctsj (cathepsin J)
- Ctsm (cathepsin M)
